Organism: Homo sapiens
Source: GTRD 20.06
Method: at least one ChIP-seq meta-cluster of the factor in the promoter, -1000 to +100 bp from the transcription start site

Bound genes (843):
AACSP1, AC005393.1, AC005692.1, AC006460.1, AC006581.1, AC009652.1, AC015908.2, AC016907.2, AC020905.1, AC022523.1, AC023137.1, AC024909.1, AC025754.1, AC025947.1, AC027307.1, AC069209.1, AC078880.3, AC087399.1, AC087565.2, AC091729.2, AC093010.2, AC093620.1, AC096736.1, AC097504.2, AC103996.2,
AC104129.1, AC106028.5, AC114810.1, AC127029.2, AC135048.3, AC243967.3, ACACA, ACAD10, ACO2, ACP3, ADAD2, ADAM10, ADAM22, ADAM28, ADAM7-AS2, ADAMTS10, ADAMTS5, ADAMTSL5, ADAR, ADD1, ADNP, AF067845.4, AF230666.1, AF240627.1, AKAP1,
AL008638.4, AL008726.1, AL034548.1, AL049829.2, AL137076.1, AL137802.2, AL157871.5, AL160290.1, AL352984.1, AL355112.1, AL359232.1, AL360012.1, AL390816.1, AL450270.1, AL451140.1, AL512598.1, AMZ2, ANAPC5, ANKRA2, ANKRD13A, ANXA6, AOPEP, AP000757.2, AP000769.2, AP000855.1,
AP001160.2, AP001267.2, AP006621.1, AP1S2, AP2B1, AQP9, ARHGAP15, ARHGEF10, ARHGEF10L, ARID1A, ARIH1, ARMC9, ASS1, ATAD2B, ATAD5, ATP11A, ATP1A1-AS1, ATP5MFP7, ATP5MG, ATP6V1B2, ATP8A1, B3GALNT1, B3GNT5, BAALC, BAHCC1,
BAIAP2, BANCR, BANP, BBX, BICD1, BLM, BNC2, BPI, BRF1, BSPRY, BTNL8, BUD23, C12orf60, C12orf76, C19orf48P, C1orf198, C2CD5, C8orf76, CA5B, CAB39L, CACNA1D, CACYBP, CALCOCO1, CALM1, CAMTA1,
CAPN2, CARMIL2, CASC3, CCDC159, CCDC59, CCL4L2, CCNG2, CCNL1, CD300LD-AS1, CDC42EP3, CDCA2, CDH13, CDH20, CDK12, CDK5RAP1, CDK6, CELF2, CENPT, CENPU, CES4A, CFAP20, CFAP299, CH25H, CHCHD5, CHD7,
CHN2, CHRNA3, CIAPIN1, CLASP1, CLASP2, CLC, CLEC12B, CLIP1, CLPB, CNIH4, CNKSR3, COL18A1-AS1, COPS3, CORO1C, COX16, COX7CP3, CPA5, CPEB1, CPNE6, CR1, CRACR2B, CRAT, CRPPA, CRYBG2, CRYL1,
CSGALNACT2, CSMD3, CSTPP1, CTBP2, CTIF, CTNNBL1, CTNND2, CTSA, CTTNBP2, CUEDC2, CUL2, CWC22, CWF19L1, CYB561, CYB5R4, CYRIB, DCN, DCTN1, DCTN6, DCTN6-DT, DDX18, DDX25, DDX5, DENND4A, DEPDC5,
DGKI, DHDDS, DHRS2, DLGAP1, DMD, DMXL2, DNAH5-AS1, DNAH9, DNAJB6, DNAJC16, DNAJC30, DNM2, DPP9, DPYD-AS2, DSCAML1, DTD2, DYNLRB1, ECHDC1, EEF1A1P25, EFHC1, EGFR, EGR2, EHD3, EHMT1, EIF2B3,
EIF2B5, EIF3F, EIF4H, ELAVL2, ELOBP3, ELOVL2-AS1, EMB, EMC1-AS1, ENAH, ENSA, ENSG00000169084, ENSG00000169093, ENSG00000176812, ENSG00000188365, ENSG00000188477, ENSG00000197445, ENSG00000198277, ENSG00000203546, ENSG00000214089, ENSG00000214900, ENSG00000223503, ENSG00000224614, ENSG00000225039, ENSG00000225885, ENSG00000227179,
ENSG00000227227, ENSG00000228055, ENSG00000228225, ENSG00000228340, ENSG00000229036, ENSG00000231369, ENSG00000232554, ENSG00000233396, ENSG00000233751, ENSG00000233806, ENSG00000234087, ENSG00000234207, ENSG00000234770, ENSG00000234789, ENSG00000235042, ENSG00000235150, ENSG00000235237, ENSG00000235629, ENSG00000236258, ENSG00000237987, ENSG00000239801, ENSG00000240524, ENSG00000241143, ENSG00000241592, ENSG00000245526,
ENSG00000246263, ENSG00000248227, ENSG00000248942, ENSG00000249352, ENSG00000250850, ENSG00000250914, ENSG00000250982, ENSG00000253520, ENSG00000253666, ENSG00000253915, ENSG00000253937, ENSG00000254789, ENSG00000255361, ENSG00000255377, ENSG00000255508, ENSG00000256827, ENSG00000259039, ENSG00000259608, ENSG00000259670, ENSG00000260795, ENSG00000260927, ENSG00000261410, ENSG00000267452, ENSG00000267604, ENSG00000267779,
ENSG00000268784, ENSG00000270960, ENSG00000270969, ENSG00000271100, ENSG00000271275, ENSG00000271629, ENSG00000272459, ENSG00000272721, ENSG00000274500, ENSG00000275015, ENSG00000275198, ENSG00000277108, ENSG00000277119, ENSG00000277544, ENSG00000277599, ENSG00000277757, ENSG00000278050, ENSG00000278144, ENSG00000278406, ENSG00000278863, ENSG00000279036, ENSG00000279410, ENSG00000279415, ENSG00000279692, ENSG00000279925,
ENSG00000280351, ENSG00000280778, ENSG00000283366, ENSG00000283623, EPB41L3, EPRS1, ERICH1, ERVE-5, EVI2A, EVI5, FAM110B, FAM114A1, FAM193B, FAM76A, FAM91A1, FANCA, FAP, FASTK, FBXL14, FBXW7, FCHSD2, FCRL2, FGF19, FHIP1B, FHL2,
FLAD1, FNDC3B, FOXJ3, FOXK2, FRG2LP, FRY, FUZ, G2E3, GALM, GALNT11, GAS7, GASK1B, GASK1B-AS1, GATB, GBA1, GCNT2, GEMIN6, GFOD1, GFUS, GGA3, GGNBP2, GIGYF2, GIN1, GLUD1, GNG12-AS1,
GNPTAB, GOLGA2P5, GOLM2, GP6, GPR141, GRK4, GRM8, GRWD1, GSPT1, GSTCD, GTF2H4, GTF2IRD1P1, H3-3A, HK1, HLA-DOA, HMBOX1, HMG20A, HMOX2, HOXB3, HPS4, HSD17B2, HSD17B7, HSPB3, HTD2, HTR3B,
HUS1, ICAM1, ID2-AS1, IGFL2, IL1RN, IL4R, INPP1, INTS10, INTS12, INTS5, INTS6, IQCK, IQSEC3-AS3, ITIH4, ITM2C, JKAMP, KCNIP2, KCNN3, KCTD1, KCTD9, KDM1A, KDM4B, KDM5C, KDSR, KIAA0513,
KIF21A, KLHDC7B-DT, KLHL14, KMT2A, KRT223P, L3HYPDH, LAPTM4B, LCP2, LGALS3BP, LGI1, LIMA1, LIMCH1, LINC00216, LINC00240, LINC00347, LINC00570, LINC00626, LINC00687, LINC00710, LINC00933, LINC01116, LINC01350, LINC01470, LINC01587, LINC01619,
LINC01704, LINC01738, LINC01870, LINC01871, LINC02068, LINC02289, LINC02532, LINC02670, LINS1, LIPC, LIX1L-AS1, LOC100419615, LOC101927269, LOC101929460, LOC102724637, LOC105370791, LOC105370887, LOC107984377, LOC124900421, LOC124900476, LOC124901508, LPP, LRRC19, LRRC8B, LRRFIP2,
LYRM4, LYRM4-AS1, MACC1-AS1, MALAT1, MAPK4, MAPK8IP3, MARCHF4, MARK3, MATR3, MDH1, ME2, MEG3, MEIS1, MEIS3, Metazoa_SRP, METTL25, MFF, MGMT, MGST1, MIA3, MIMS1, MIR3973, MIR5087, MIR5188, MIR6885,
MIR802, MIR9-3HG, MIR99AHG, MMP27, MOCS2, MOCS2-DT, MOV10L1, MRPL1, MRPL17, MRPL44, MRPS15, MRPS23, MRRF, MSANTD4, MTF2, MTFR1, MTND3P8, MTND4LP21, MTND4P10, MTND5P12, MUSTN1, MXRA7, MYO1E, NACA4P, NDEL1,
NDP-AS1, NDRG1, NDST4, NDUFS7, NEAT1, NEBL, NEDD4L, NEK7, NFIA, NHLRC1, NHP2, NIN, NIPAL2, NLGN1, NLRP1, NMD3, NMRAL1, NMU, NNMT, NPLOC4, NR1H2, NR3C1, NR3C2, NRIP1, NSMAF,
NT5DC3, NTM-AS3, NUP93, ODF1, OSBPL8, P2RX6, P4HA2, PAM16, PAQR9-AS1, PARVB, PATJ, PCBP3, PCDHAC2, PDCD4, PDP1, PEAK1, PFDN4P1, PHF5A, PIERCE2, PIGM, PIGS, PIPOX, PKM, PLA2G4D, PLD4,
PNLDC1, PNLIP, POLDIP3, POM121, POMGNT2, POU2F1, PPFIA3, PPIP5K2, PPP1CC, PPP1R13B, PPP1R14C, PPP2R1A, PRKAG2, PRKAG2-AS2, PRKCE, PRKCH, PRND, PRTFDC1, PRUNE2, PSD3, PSMA6P3, PSMD1, PTDSS2, PTGER2, PTPA,
PTPN4, PTPRE, PTPRG-AS1, PTTG1IP, PUM1, PUM2, PUS3, QTGAL, RAB11A, RAB3D, RAB3GAP2, RAD51B, RAD52, RANBP2, RASA2, RASSF1, RASSF5, RBBP5, RBBP8, RBM47, RBM8A, RCOR1, REV1, REV3L, RFC1,
RGMA, RIMS1, RIPPLY2, RN7SL741P, RNA5SP222, RNA5SP48, RND3, RNF130, RNF34, RNMT, RNPEP, RNU1-19P, RNU11, RNU6-1075P, RNU6-107P, RNU6-116P, RNU6-1318P, RNU6-178P, RNU6-211P, RNU6-360P, RNU6-365P, RNU6-502P, RNU6-522P, RNU6-530P, RNU6-531P,
RNU6-554P, RNU6-588P, RNU6-628P, RNU6-752P, RNU6-757P, RNU6-792P, RNU6-821P, RNU6-884P, RNU6-942P, RNU6-953P, RNVU1-21, RPL27, RPL36, RPL36AP17, RPL37AP9, RPL3P4, RPL5, RPL5P2, RPL9P27, RPN2, RPP14, RPS6KA5, RPS6KB2, RRM2B, RTTN,
SACK1A-AS1, SBNO2, SCAT2, SCGB2B2, SCML4, SCN2A, SDC2, SEC22B, SECISBP2L, SEL1L, SEMA6A, SEPHS1, SEPTIN9, SERPINB2, SETD1A, SETX, SF3A3, SF3B5, SGO2, SGTB, SH2B3, SH2D4B, SIPA1L3, SIRT4, SKP2,
SLC12A1, SLC12A8, SLC25A3, SLC37A3, SLC37A4, SLC39A14, SLC4A1AP, SLC5A10, SLX4IP, SMARCA2, SMARCD2, SMARCE1, SMG5, SMG7, SMG7-AS1, SMG8, SNAI2, SNAP23, SNHG29, SNORD113-9, SNORD13, SNX2, SNX8, SOCS4, SORT1,
SPAG4, SPARC, SPATS2L, SPEF2, SPINK1, SPOP, SPPL2B, SPRED2, SPTBN1, SRRM1, SRSF7, SSC5D, ST3GAL5, STRA6, STRC, STRN4, SUGT1, SUN3, SZT2, TAAR3P, TAF6L, TARS2, TAX1BP1, TBC1D14, TBC1D4,
TBCD, TCF12, TCF3, TFAP2A, TJP1, TLE4, TLE6, TM9SF3, TMBIM6, TMED3, TMEM160, TMEM179, TMEM205, TMEM79, TMIGD3, TNFRSF10B, TNIK, TNKS, TPM3, TRAF3IP2-AS1, TRAJ30, TRAJ34, TRAPPC10, TRAPPC3, TRIDDENT,
TRMT1, TTC21B, TTI2, TTLL2, TTLL6, TUBA1B, TUBA3FP, TUBB4BP1, TUBD1, TUT1, TXNRD3NB-1, U2SURP, U2SURP-AS1, U62317.3, U91328.2, UBB, UBC, UBE2I, UBE2Q2P1, UBR3, UBXN2A, UCHL1, UCHL1-DT, ULK4, USP17L7,
USP24, USP27X, USP27X-DT, USP8, UTP15, UTP3, VARS2, VEZF1, VPS4A, WARS1, WBP2, WDHD1, WDPCP, WDR18, WDR59, WDR86-AS1, WT1, WWTR1, WWTR1-AS1, XPO5, Y_RNA, ZBTB20, ZCCHC24, ZCCHC7, ZEB2,
ZFAND5, ZFP30, ZNF106, ZNF16, ZNF195, ZNF225, ZNF225-AS1, ZNF251, ZNF254, ZNF331, ZNF385D-AS2, ZNF493, ZNF517, ZNF585B, ZNF600, ZNF781, ZNF790, ZNF827

Factor: PAX7 (paired box 7)
